Organism: Homo sapiens
Source: Harmonizome dataset HPO Gene-Disease Associations
Set type: phenotype
Association: gene-phenotype associations by mapping disease genes to disease phenotypes
Measurement: association by data aggregation

Genes (20):
- DGUOK (deoxyguanosine kinase)
- MPI (mannose phosphate isomerase)
- NPHS2 (NPHS2 stomatin family member, podocin)
- DGAT1 (diacylglycerol O-acyltransferase 1)
- COQ8B (coenzyme Q8B)
- ARHGDIA (Rho GDP dissociation inhibitor alpha)
- SMAD4 (SMAD family member 4)
- PLCE1 (phospholipase C epsilon 1)
- MYO1E (myosin IE)
- ACTN4 (actinin alpha 4)
- B2M (beta-2-microglobulin)
- CCBE1 (collagen and calcium binding EGF domains 1)
- BMPR1A (bone morphogenetic protein receptor type 1A)
- PTPRO (protein tyrosine phosphatase receptor type O)
- SAR1B (secretion associated Ras related GTPase 1B)
- NPHS1 (NPHS1 adhesion molecule, nephrin)
- SKIC3 (SKI3 subunit of superkiller complex)
- APTX (aprataxin)
- PRF1 (perforin 1)
- PMM2 (phosphomannomutase 2)

Set: abnormal albumin level
Deviation from normal concentration of albumin in the blood. (Human Phenotype Ontology, HP_0012116)
Link: http://compbio.charite.de/hpoweb/showterm?id=HP:0012116
